Gene set: dorsal aorta
Species: Danio rerio
Database: FishEnrichr library Phenotype GeneRIF Predicted zscore
Set type: genes predicted for the term from their co-expression with genes already linked to it

Genes (96):
acvrl1 add3a adgra2 ahr2 angptl1a angptl2b cav1 cavin1b ccdc80 ccn2a cdon cnn2 col12a1b col1a1b creb3l2 ctsk cxcl18b cyp26b1 dpt dusp6 dysf ednraa egfra egr1 epas1b
erbb2 fn1a fn1b fosab fosl2 foxc1a foxc1b fzd2 gas6 gna12a heg1 hspa12b igf2b il6st itgav itgb1a jag1b jdp2b kank2 kdr kdrl kitlga klf6a krt8 lama5
loxl3b lrp5 ltbp3 lum macf1a mafba mcamb mdka mmp14a mmp14b mmp15a mmp2 msna mvp myh11a myo1cb myo1ea notch1b notch2 pdgfrb piezo1 pkd2 plod1a prdm5 ptges
rhoua runx1 sdc2 sdc4 sele serpine1 smad1 socs3a sparc spry4 stat3 svep1 tbx18 tgfb1a tgfb3 tie1 timp2a tnfrsf1a urp1 vclb wt1b
